Organism: Homo sapiens
Source: miEAA, miRPathDB WikiPathways mature

microRNAs (26):
hsa-miR-106b-3p, hsa-miR-126-3p, hsa-miR-132-3p, hsa-miR-138-5p, hsa-miR-142-5p, hsa-miR-155-5p, hsa-miR-182-5p, hsa-miR-199a-5p, hsa-miR-200c-3p, hsa-miR-21-5p, hsa-miR-22-3p, hsa-miR-223-3p, hsa-miR-26a-5p, hsa-miR-27a-3p, hsa-miR-3128, hsa-miR-339-3p, hsa-miR-33a-5p, hsa-miR-34a-5p, hsa-miR-4799-5p, hsa-miR-494-3p, hsa-miR-519c-3p, hsa-miR-8087, hsa-miR-9-3p, hsa-miR-9-5p, hsa-miR-935,
hsa-miR-96-5p

microRNA set: NAD metabolism sirtuins and aging
